Organism: Homo sapiens
Source: DisGeNET, all sources
Class: Disease or Syndrome

Score 0.3 or more (7):
- PHOX2B (paired like homeobox 2B)
- RET (ret proto-oncogene)
- BDNF (brain derived neurotrophic factor)
- ASCL1 (achaete-scute family bHLH transcription factor 1)
- EDN3 (endothelin 3)
- GDNF (glial cell derived neurotrophic factor)
- MYO1H (myosin IH)

Score 0.1 to 0.3 (2):
TLX3, PAH

Score below 0.1, mostly text-mined (20):
DBH, COL4A5, CREBBP, DNMT3B, EDNRB, EIF4E, TLX1, TLX2, HPCAL1, PRKN, OPN1LW, RMRP, KCNK5, ZEB2, PAG1, PCBP4, MUL1, SLC2A10, TRIM11, CBLL2

Disease: Congenital central hypoventilation
UMLS: C1275808
